# MECP2 regulates transcription factors

Organism: Homo sapiens
Source: miEAA, miRPathDB Reactome mature

microRNAs (2):
hsa-miR-130a-3p, hsa-miR-20a-5p
